potassium channel inhibitor activity (GO:0019870)
Homo sapiens, miEAA, GO Annotations indirect mature

microRNAs (85):
hsa-let-7e-5p hsa-miR-1224-3p hsa-miR-1245a hsa-miR-1296-5p hsa-miR-1304-3p hsa-miR-1307-3p hsa-miR-132-3p hsa-miR-1827 hsa-miR-190a-3p hsa-miR-1910-3p hsa-miR-19a-3p hsa-miR-19b-3p hsa-miR-21-5p hsa-miR-212-5p hsa-miR-214-3p hsa-miR-24-3p hsa-miR-2467-3p hsa-miR-26a-5p hsa-miR-30a-5p hsa-miR-30c-5p hsa-miR-31-5p hsa-miR-3160-3p hsa-miR-335-5p hsa-miR-3612 hsa-miR-3663-5p
hsa-miR-371a-5p hsa-miR-371b-5p hsa-miR-372-5p hsa-miR-373-5p hsa-miR-376c-3p hsa-miR-377-5p hsa-miR-378a-5p hsa-miR-3924 hsa-miR-423-5p hsa-miR-4257 hsa-miR-4284 hsa-miR-4428 hsa-miR-4463 hsa-miR-4487 hsa-miR-4638-5p hsa-miR-4668-5p hsa-miR-4695-5p hsa-miR-4710 hsa-miR-4757-5p hsa-miR-4786-3p hsa-miR-5001-3p hsa-miR-5011-5p hsa-miR-5186 hsa-miR-558 hsa-miR-5584-5p
hsa-miR-6077 hsa-miR-6086 hsa-miR-6124 hsa-miR-616-5p hsa-miR-640 hsa-miR-650 hsa-miR-6504-3p hsa-miR-6511a-5p hsa-miR-6513-3p hsa-miR-656-3p hsa-miR-665 hsa-miR-6741-3p hsa-miR-6744-3p hsa-miR-6778-3p hsa-miR-6790-3p hsa-miR-6791-3p hsa-miR-6807-5p hsa-miR-6813-3p hsa-miR-6821-3p hsa-miR-6829-3p hsa-miR-6836-3p hsa-miR-6843-3p hsa-miR-6848-3p hsa-miR-6873-5p hsa-miR-6878-3p
hsa-miR-6890-3p hsa-miR-7-5p hsa-miR-7843-3p hsa-miR-7855-5p hsa-miR-8079 hsa-miR-873-3p hsa-miR-877-3p hsa-miR-92a-3p hsa-miR-93-3p hsa-miR-96-5p
